# peritoneum parietal mesothelium

Organism: Mus musculus
Source: Alliance of Genome Resources curated wild-type expression
Aspect: anatomical structure

Genes expressed here (1):
- Upk3b (uroplakin 3B): (TS17, RNA in situ) PMID:25389758; (TS15, RNA in situ) PMID:25389758

Further genes annotated to more specific terms (2):
Muc16, Fap

Identifier: EMAPA:16591
Parent terms: is a parietal mesothelium; part of peritoneum
Child terms with annotated genes: greater sac parietal mesothelium (2); omental bursa parietal mesothelium (1)
